GO term: phosphoribosylaminoimidazole carboxylase activity
Species: Arabidopsis thaliana
Database: Gene Ontology annotations
Description: Catalysis of the reaction: 5-amino-1-(5-phospho-D-ribosyl)imidazole-4-carboxylate + 2 H+ = 5-amino-1-(5-phospho-D-ribosyl)imidazole + CO2.
Identifier: GO:0004638
Parent terms: is a carboxy-lyase activity
Aspect: molecular function
Evidence codes: IEA electronic annotation

Genes annotated directly (2):
- AT2G05140 (phosphoribosylaminoimidazole carboxylase family protein / AIR carboxylase family protein): enables, IEA
- AT2G37690 (phosphoribosylaminoimidazole carboxylase, putative / AIR carboxylase): enables, IEA
